Gene list: TG(24:0/20:4(8Z,11Z,14Z,17Z)/22:1(13Z))
Species: Homo sapiens
Database: Harmonizome dataset HMDB Metabolites of Enzymes
Link: http://www.hmdb.ca/metabolites/HMDB47612
Set type: metabolite
Association: protein-metabolite associations by manual literature curation
Measurement: association by literature curation

Genes (34):
- CPT1A (carnitine palmitoyltransferase 1A)
- CPT2 (carnitine palmitoyltransferase 2)
- APOA5 (apolipoprotein A5)
- PLB1 (phospholipase B1)
- DGAT2 (diacylglycerol O-acyltransferase 2)
- MOGAT1 (monoacylglycerol O-acyltransferase 1)
- LIPG (lipase G, endothelial type)
- PNLIPRP1 (pancreatic lipase related protein 1)
- PNLIPRP2 (pancreatic lipase related protein 2 (gene/pseudogene))
- LIPA (lipase A, lysosomal acid type)
- PNLIP (pancreatic lipase)
- PNPLA3 (patatin like domain 3, 1-acylglycerol-3-phosphate O-acyltransferase)
- CEL (carboxyl ester lipase)
- MOGAT3 (monoacylglycerol O-acyltransferase 3)
- MGLL (monoglyceride lipase)
- APOE (apolipoprotein E)
- LIPF (lipase F, gastric type)
- LPL (lipoprotein lipase)
- APOC3 (apolipoprotein C3)
- APOA1 (apolipoprotein A1)
- CETP (cholesteryl ester transfer protein)
- LIPE (lipase E, hormone sensitive type)
- APOB (apolipoprotein B)
- CPT1B (carnitine palmitoyltransferase 1B)
- SLC27A1 (solute carrier family 27 member 1)
- MOGAT2 (monoacylglycerol O-acyltransferase 2)
- P4HB (prolyl 4-hydroxylase subunit beta)
- PNPLA4 (patatin like domain 4, phospholipase and triacylglycerol lipase)
- DGAT1 (diacylglycerol O-acyltransferase 1)
- CES1 (carboxylesterase 1)
- CD36 (CD36 molecule (CD36 blood group))
- APOA4 (apolipoprotein A4)
- LIPC (lipase C, hepatic type)
- MTTP (microsomal triglyceride transfer protein)
